Organism: Canis lupus familiaris
Source: Gene Ontology annotations
Aspect: molecular function
Evidence codes: IBA biological aspect of ancestor; IEA electronic annotation

Genes annotated directly (4):
- CTU1 (cytosolic thiouridylase subunit 1): enables, IEA; IBA
- ELP5 (elongator acetyltransferase complex subunit 5): contributes to, IBA | enables, IEA
- LOC119868749 (eukaryotic translation initiation factor 2 subunit 3, X-linked-like): contributes to, IBA | enables, IEA
- SARS2 (seryl-tRNA synthetase 2, mitochondrial): enables, IBA

Genes annotated directly: enables, IEA (34):
- A0A8I3N315
- AIMP1
- ALKBH1 (alkB homolog 1, histone H2A dioxygenase)
- CARS1 (cysteinyl-tRNA synthetase 1)
- CTU2 (cytosolic thiouridylase subunit 2)
- DUS2 (dihydrouridine synthase 2)
- EARS2 (glutamyl-tRNA synthetase 2, mitochondrial)
- EIF2A (eukaryotic translation initiation factor 2A)
- EIF2S3 (eukaryotic translation initiation factor 2 subunit gamma)
- EIF5B (eukaryotic translation initiation factor 5B)
- FARS2 (phenylalanyl-tRNA synthetase 2, mitochondrial)
- FARSA (phenylalanyl-tRNA synthetase subunit alpha)
- GTPBP1 (GTP binding protein 1)
- HSD17B10 (hydroxysteroid 17-beta dehydrogenase 10)
- IARS1 (isoleucyl-tRNA synthetase 1)
- IARS2 (isoleucyl-tRNA synthetase 2, mitochondrial)
- METTL1
- MRPS27 (mitochondrial ribosomal protein S27)
- MTRES1 (mitochondrial transcription rescue factor 1)
- MTRFR (mitochondrial translation release factor in rescue)
- NAT10 (N-acetyltransferase 10)
- NSUN2 (NOP2/Sun RNA methyltransferase 2)
- NSUN6 (NOP2/Sun RNA methyltransferase 6)
- PUS1 (pseudouridine synthase 1)
- RPUSD4 (RNA pseudouridine synthase D4)
- SSB (small RNA binding exonuclease protection factor La)
- TERT (telomerase reverse transcriptase)
- TRMT1
- TRMT10A
- TRMT11
- TRMT1L
- WDR6 (WD repeat domain 6)
- XPOT
- YARS1 (tyrosyl-tRNA synthetase 1)

Genes annotated directly: enables, IBA; IEA (16):
- A0A8I3MW03
- SEPSECS
- ELP1 (elongator acetyltransferase complex subunit 1)
- TYW5 (tRNA-yW synthesizing protein 5)
- YRDC (yrdC N6-threonylcarbamoyltransferase domain containing)
- TRMT9B
- NEMF (nuclear export mediator factor)
- TRNT1
- DALRD3 (DALR anticodon binding domain containing 3)
- ALKBH8
- TRMT10B
- PSTK (phosphoseryl-tRNA kinase)
- TRNAU1AP
- KARS1 (lysyl-tRNA synthetase 1)
- TRMT10C
- PTCD1 (pentatricopeptide repeat domain 1)

GO term: tRNA binding
Binding to a transfer RNA.
Identifier: GO:0000049
Parent terms: is a RNA binding
